Compound: GW700494A
Species: Homo sapiens
Database: DSigDB
Evidence: kinase inhibitor profiling, GSK panel

Targets (3):
- PDGFRA (platelet derived growth factor receptor alpha): 9.31% of control activity at 1uM
- KIT (KIT proto-oncogene, receptor tyrosine kinase): 8.14% of control activity at 1uM
- RET (ret proto-oncogene): 13.77% of control activity at 1uM
